Pathway: Mismatch repair (MMR) directed by MSH2:MSH3 (MutSbeta)
Species: Rattus norvegicus
Database: Reactome, Enrichment Map gene sets
Identifier: R-RNO-5358606.1
Note: members projected from human orthologs

Genes (8):
Lig1, Pold1, Pold2, Pold3, Pold4, Rpa1, Rpa2, Rpa3
